philtrum
Mus musculus, Alliance of Genome Resources curated wild-type expression

Identifier: EMAPA:17926
Parent terms: part of upper lip
Aspect: anatomical structure

Genes expressed here (5):
- Foxd1 (forkhead box D1): (TS21, RNA in situ) PMID:41253813
- Hdac1 (histone deacetylase 1): (TS21, RNA in situ) PMID:20979029
- Lrriq1 (leucine-rich repeats and IQ motif containing 1): (TS21, RNA in situ) PMID:41253813
- Scube3 (signal peptide, CUB domain, EGF-like 3): (TS21, knock-in reporter) PMID:20957652
- Trps1 (transcriptional repressor GATA binding 1): (TS23, RNA in situ) PMID:18054290; (TS22, RNA in situ) PMID:18054290; 3 more
